Organism: Saccharomyces cerevisiae S288C
Source: Gene Ontology annotations
Aspect: molecular function
Evidence codes: IBA biological aspect of ancestor; IDA direct assay; IEA electronic annotation; IMP mutant phenotype

Genes annotated directly (7):
- LHS1 (Hsp70 family chaperone LHS1): enables, IDA PMID:14704430; IBA
- SIL1 (Sil1p): enables, IDA PMID:10958688; IDA (has input KAR2) PMID:10958688; IEA; IBA
- NUP159 (FG-nucleoporin NUP159): enables, IDA PMID:21576266; IMP PMID:21576266
- SSE1: enables, IDA PMID:16688212; IDA PMID:17154545; IBA; IEA
- MGE1: enables, IDA (has input SSQ1) PMID:12756240; IMP PMID:8918457; IDA (has input SSC1) PMID:9048947; IEA; 1 more
- SSE2: enables, IDA PMID:16688212; IBA; IEA
- FES1: enables, IDA PMID:12052876; IBA

Complexes and other annotated entities (1):
- PCNA homotrimer: enables, IDA PMID:41231947

GO term: adenyl-nucleotide exchange factor activity
Binds to and stimulates the hydrolysis and exchange of adenyl nucleotides by other proteins.
Identifier: GO:0000774
Parent terms: is a ATPase regulator activity
